FOXP2 (forkhead box P2)
Homo sapiens, ChEA3 tissue library, colon

Content: genes co-expressed with the factor in samples of this tissue

Co-expressed genes (300):
DMD, CACNA1C, LMO3, BNC2, EPHA6, NECAB1, STARD9, SETBP1, STON1, RNF150, PRUNE2, SVIL, METTL24, SORBS1, PTCHD1, MESTP1, NT5DC3, GALNT17, TNS1, PDZRN3, PPP1R12B, RP11-315D13.1, SCN7A, PGM5, SLMAP,
KCNMA1, RYR3, PGR, ASB5, AC005588.2, PBX1, FILIP1, LPP, RNF180, TGFBR3, HYDIN2, NFIA, PDZRN4, PDE3B, FBXO32, DIXDC1, TBC1D1, LHCGR, ARHGAP10, DPP6, RYR2, RP11-358D17.1, NRXN3, MAB21L2, ABCA6,
AC004076.9, PRDM6, HLF, KANK2, ARHGAP6, ANK2, ZNF208, CDON, ANKS1B, FAT4, ATP1A2, RP1-27C22.1, MYLK, ACACB, NIBAN1, POPDC1, RP11-494I9.1, CILP, ARHGEF26, CACNA2D1, PEG3, MYOCD, AC002366.3, SYDE2, SYNPO2,
CAB39L, SLC8A1, PTGIS, SYNM, NEXMIF, LONRF2, LRCH2, PDLIM3, RPL36P19, MAMDC2, HDAC4, MEIS1, CCBE1, PARD3B, ZEB1, PPP1R12A, PRKAA2, ADCY5, PALLD, AC017028.1, SORBS2, RNF217, AC013461.1, AMOTL1, EPHA7,
CFL2, KIAA0408, CSRP1, PCDH7, DCHS2, ATP2B4, RUNX1T1, TACC1, CLIP1, THBS4, ZNF652, SPEG, RSPO2, RP11-114M1.3, CASQ2, ELOBP3, HIPK3, MSRB3, RAB23, COL21A1, LRFN5, ZCCHC24, ROR2, PLN, AKAP6,
ABCA1, CPXM2, CTB-56J15.1, RP11-301M17.2, RBFOX3, GTF2A1L, LMOD1, TACR2, CACNA1H, AC019070.1, RPL7L1P9, DES, GUCY1A1, NLGN1, HCFC2, JCAD, FYCO1, RERG, LRIG1, PLCD4, ITPR1, CACNB2, DIP2C, PLEKHH2, PLCB1,
PDE5A, BMPR1A, STAB2, NBEA, LDB3, SCHIP1, HSPB8, FERMT2, DISP1, RP11-346E8.1, LSAMP, RP11-588D3.1, SMTN, MTCL1, ACTG2, MICU3, DDR2, RBPMS, ITGA1, MYOM1, PRICKLE2, CPED1, SAMD4A, HIF3A, ANGPTL1,
RBMS3, ADCYAP1R1, OLFML2A, PRKG1, PTBP2, LSM1P1, MITF, RP5-859I17.2, ITGA7, CDH19, RANBP3L, DGKB, JPH2, PIK3R1, ANTXR2, CTNNA3, SEMA3E, PYGO1, TMTC2, ZBTB47, MEIS2, AKT3, ABCA9, IRAG1, DYNC1I1,
MTND4LP9, SEMA3C, EML1, ASB2, PRELP, CNN1, LARGE1, KCNN3, SMYD1, NPTX1, LAMA2, STARD13, GUCY1B1, PTGER3, RASSF8, AHNAK2, CSPG4, CLIP4, PDE4D, MPDZ, TRBV26OR9-2, NEGR1, ZNF25, PCDHGB8P, BOC,
CAMK2G, ACTA2, RAB9B, DNAAF9, APLF, REEP1, ZNF853, LOC100421166, FAXC, PER3, FLNC, ITIH5, NOVA1, RP11-208G20.3, CC2D2A, TTC28, CYP4Z2P, CHRDL1, KCNMB1, ADGRB3, EPM2A, MAPK4, MYO9A, SORCS1, TAGLN,
CYP4A44P, HACD1, PARVA, TMEM252, FHL1, ADAM33, ZNF676, SPARCL1, KIAA1755, ZBTB16, RASL12, SLIT2, NAV2, TACC2, CADM2, C3orf70, POPDC2, PURA, PBX3, MYH11, HMCN2, TTC23, GJC1, HOOK3, RP11-556G22.1,
NCAM2, BAG2, MGP, WWTR1, FAM13B, RP11-467I20.4, CNTLN, OR8S21P, FBXO30, DYNC2H1, DZIP1, PRDM5, MPPED2, GASK1A, ENAH, TLN1, SYNE1, TNC, SOBP, REV3L, AC013286.1, AC005086.3, FOXP1, HAND2, KLF9
